Gene set: NIFEDIPINE
Species: Homo sapiens
Database: Harmonizome dataset DGIdb Drug Targets 2026
Description: A dihydropyridine that has formula C17H18N2O6. (Chemical Entities of Biological Interest Ontology, CHEBI_7565)
Link: https://dgidb.org/results?searchType=drug&searchTerms=NIFEDIPINE
Set type: drug
Association: protein-drug associations by data aggregation and curation
Measurement: association by data aggregation

Genes (56):
SLC14A2, SOAT1, ADIPOQ, NTS, GRP, MYO9B, NOS1AP, ELANE, APBA1, GFAP, CAMK2B, CACNA2D1, GLRA3, CYP3A5, CCND1, GLRB, MMP9, HSPA4, CACNA1F, CACNA1D, TRPM3, KCNA5, GLRA1, CACNA1B, CACNA1S,
CACNA1C, NR1I2, ADRA1A, NFKB1, ABCB1, RGS4, RORC, MPHOSPH8, HIF1A, NR3C1, DRD1, CBX1, MAPK1, CYP2C9, CYP3A4, CYP2C19, HPGD, ATXN2, CYP1A2, KDM4E, ATAD5, CYP2D6, BAZ2B, ALDH1A1, HSD17B10,
MAPT, GMNN, VDR, NFE2L2, EHMT2, AR
